LSS
Homo sapiens, miEAA, NPInter mature

microRNAs (46):
hsa-miR-103a-2-5p, hsa-miR-10b-3p, hsa-miR-124-3p, hsa-miR-1246, hsa-miR-125a-3p, hsa-miR-125b-5p, hsa-miR-1299, hsa-miR-136-3p, hsa-miR-149-3p, hsa-miR-1537-3p, hsa-miR-181b-5p, hsa-miR-181d-5p, hsa-miR-1909-3p, hsa-miR-1915-3p, hsa-miR-195-3p, hsa-miR-202-3p, hsa-miR-2278, hsa-miR-296-3p, hsa-miR-3064-3p, hsa-miR-30a-3p, hsa-miR-30e-3p, hsa-miR-3139, hsa-miR-3173-3p, hsa-miR-329-3p, hsa-miR-338-3p,
hsa-miR-362-5p, hsa-miR-376c-3p, hsa-miR-4256, hsa-miR-4271, hsa-miR-4319, hsa-miR-4328, hsa-miR-451a, hsa-miR-455-3p, hsa-miR-486-3p, hsa-miR-493-5p, hsa-miR-514a-3p, hsa-miR-514b-3p, hsa-miR-576-3p, hsa-miR-591, hsa-miR-595, hsa-miR-622, hsa-miR-6504-3p, hsa-miR-7-2-3p, hsa-miR-760, hsa-miR-874-3p, hsa-miR-875-3p
